Organism: Homo sapiens
Source: Orphanet rare diseases and associated genes

Associated genes (1):
- GLMN (glomulin): disease-causing germline mutation(s), PMID:11845407 PMID:22092580

Disease: Glomuvenous malformation
A rare vascular anomaly or angioma characterized by the presence of small, multifocal bluish-purple venous lesions mainly involving the skin.
Identifier: ORPHA:83454
Parent terms: is a Unifocal peripheral venous malformation; is a Multifocal peripheral venous malformation; is a Genetic neurovascular malformation; is a Rare genetic venous malformation; is a Neurovascular malformation
